# negative regulation of antigen processing and presentation of peptide antigen via MHC class II

Organism: Macaca mulatta
Source: Gene Ontology annotations
Aspect: biological process
Evidence codes: IEA electronic annotation

Any process that stops, prevents, or reduces the frequency, rate, or extent of antigen processing and presentation of peptide antigen via MHC class II.

Genes annotated directly (1):
- MAMU-DOA (major histocompatibility complex, class II, DO alpha): involved in, IEA

Identifier: GO:0002587
Synonyms: down regulation of antigen processing and presentation of peptide antigen via MHC class II; down-regulation of antigen processing and presentation of peptide antigen via MHC class II; downregulation of antigen processing and presentation of peptide antigen via MHC class II; negative regulation of peptide antigen processing and presentation via MHC class II
Parent terms: is a negative regulation of antigen processing and presentation of peptide or polysaccharide antigen via MHC class II; is a negative regulation of antigen processing and presentation of peptide antigen; is a regulation of antigen processing and presentation of peptide antigen via MHC class II
Regulates: negatively regulates antigen processing and presentation of peptide antigen via MHC class II
